# agammaglobulinemia 10

Organism: Rattus norvegicus
Source: Rat Genome Database disease ontology annotations
Evidence codes: ISO sequence orthology

An agammaglobulinemia that is characterized by early-childhood onset of recurrent viral and bacterial infections affecting various organ systems, particularly the sinopulmonary system, and that has material basis in heterozygous mutation in the SPI1 gene on chromosome 11p11.

Genes annotated directly (1):
- Spi1 (Spi-1 proto-oncogene): ISO from OMIM; ISO from ClinVar PMID:25741868

Identifier: DOID:0081142
Synonyms: agammaglobulinemia 10, autosomal dominant; agammaglobulinemia, autosomal dominant, due to SPI1 defect; AGM10
Parent terms: is a autosomal dominant disease; is a agammaglobulinemia
